Gene set: Yaba-like disease virus 6L protein (gene: 6L)
Species: Homo sapiens
Database: Enrichr library Virus-Host PPI P-HIPSTer 2020
Set type: human proteins that interact, or are predicted to interact, with a virus or viral protein
Resource: http://phipster.org/

Genes (9):
YWHAH, YWHAE, GRB2, SRC, YWHAZ, STAT1, YWHAG, YWHAB, STAT3
